Organism: Homo sapiens
Source: Harmonizome dataset Pathway Commons Protein-Protein Interactions
Set type: interacting protein
Association: protein-protein associations from low-throughput or high-throughput protein-protein interaction data
Measurement: association by data aggregation

Genes (46):
ABCC4, ADGRL4, ATP1B3, ATP6V0A2, BSG, CD40, CD47, CD59, CD63, CLDND1, EMP1, EMP3, FAP, GLMP, HGSNAT, ICAM2, IL13RA2, LAMC3, LAMP1, LAMP2, LNPEP, MPZL1, MPZL2, NPC1, NPTN,
PACC1, PLPP2, PRNP, PTPRJ, SCARB2, SLC11A2, SLC12A2, SLC15A4, SLC29A1, SLC36A4, SLC3A2, SLC46A1, SLC7A1, SLC9A7, SLCO3A1, SPPL2A, SYPL1, TMEM181, TMEM87A, TSPAN3, UBC

Set: SLC43A3
solute carrier family 43, member 3.  (NCBI Entrez Gene Database, 29015)
Link: http://www.ncbi.nlm.nih.gov/gene/29015
